Gene set: PMC9706185-DataSheet 1.doc-1-Up DEmRNA
Species: Homo sapiens
Database: Enrichr library Rummagene signatures
Study: PMC9706185
Set type: gene sets mined from supplementary tables of open-access papers
Resource: https://rummagene.com/

Labelled up (123):
ABHD18, MOCS1, C8orf44-SGK3, SYBU, PRDM16, SGK3, ZNF652, SDC2, PHC3, BEND3, PLCL1, EPN2, RBPMS2, PSMA1, SLC49A3, KIAA1191, ABHD17B, ATP2B1, ANP32E, SRPK2, TOB1, LRRC8C, TAF4B, RIF1, BRSK2,
EHD4, KCNMA1, IPO7, FRYL, DNM1L, NKX2-3, FAM91A1, ELK3, RFFL, ADAM23, DERL1, FAS, SH3PXD2A, GSAP, TARDBP, RIMKLB, EOGT, MFSD11, DTX3L, PCNP, HIF1A, AFF1, GOLGA3, DACH2, MCM2,
MAP1LC3B, CNNM2, DDX60, TMEM263, ANKRD17, TPCN1, PLA2G15, TOB2, KCNB2, PTPN13, GLCCI1, RAB39A, PCGF5, CYTH3, ARMC1, KIF3B, RCOR3, SNX8, C1R, BCL11B, PDP1, DENND1B, C1GALT1, CDR2, NTRK2,
EDEM3, PPCS, CNTFR, ANO1, SYT1, MMD, EZR, NUDC, EHD3, SCFD1, NLRC5, NBN, BCAT1, NSMF, DPP10, PTPN2, SSBP3, IPPK, AGAP1, OLFML2A, MAP1LC3B2, UBASH3A, CBX4, FGFR2, PTPRE,
DGKZ, RRBP1, STAT1, LMO2, CYRIA, TMEM135, GUCD1, CCL4L1, SPSB1, SNX13, RAB4A, PDXK, MPP7, PRDM1, B3GNT5, RAP1GAP2, CCL4, CCL4L2, ETV6, SPHKAP, LYN, IFNGR2, GMFB
